iron chaperone activity
Arabidopsis thaliana, Gene Ontology annotations

Directly binding to and delivering iron ions to a target protein.

Identifier: GO:0034986
Synonyms: iron carrier activity
Parent terms: is a metallochaperone activity
Aspect: molecular function
Evidence codes: IBA biological aspect of ancestor

Genes annotated directly (1):
- FH (frataxin-like protein): enables, IBA
